Curated Gene Ontology annotations of one organism
Evidence codes: ISS sequence or structural similarity

apical part of cell (cellular component, GO:0045177)
- Z169_10117 (Orexin receptor type 2): located in, ISS (part of proventriculus; part of mesentery of jejunum; part of ileal epithelium; part of caecum epithelium; part of nerve fiber)
- Z169_03193 (Alpha-1,4 glucan phosphorylase): located in, ISS (part of retinal ganglion cell)

axon (cellular component, GO:0030424)
- Z169_13582 (Neuronal acetylcholine receptor subunit alpha-7): located in, ISS (part of midbrain; part of diencephalic nucleus; part of neuropil)
- Z169_06642 (Neuronal acetylcholine receptor subunit alpha-7): located in, ISS (part of midbrain; part of diencephalic nucleus; part of neuropil)

bicellular tight junction (cellular component, GO:0005923)
- Z169_03981 (Alpha-actinin-1): located in, ISS

brush border (cellular component, GO:0005903)
- Z169_12730 (Vinculin): located in, ISS

cell body (cellular component, GO:0044297)
- Z169_12810 (Actin, aortic smooth muscle): located in, ISS (part of mesenchymal stem cell)
- Z169_01146 (Actin, alpha skeletal muscle): located in, ISS (part of mesenchymal stem cell)

cell leading edge (cellular component, GO:0031252)
- Z169_03981: located in, ISS

cytoplasm (cellular component, GO:0005737)
- Z169_15731 (Aryl hydrocarbon receptor): located in, ISS
- Z169_03960 (Eukaryotic translation initiation factor 2 subunit 1): located in, ISS
- Z169_09144 (Histidine kinase/HSP90-like ATPase domain-containing protein): located in, ISS
- Z169_12106 (Myoglobin): located in, ISS (part of pigmented layer of retina; part of outer plexiform layer of retina; part of retinal ganglion cell; part of camera-type eye photoreceptor cell)
- Z169_12810: located in, ISS (part of mesenchymal stem cell)
- Z169_01146: located in, ISS (part of mesenchymal stem cell)
- Z169_00057 (Glucocorticoid receptor): located in, ISS
- Z169_14879 (Eukaryotic translation initiation factor 4E): located in, ISS
- Z169_10590 (Tyrosine 3-monooxygenase): located in, ISS (part of adrenal medulla)
- Z169_13582: located in, ISS (part of midbrain; part of diencephalic nucleus; part of neuropil)
- Z169_06642: located in, ISS (part of midbrain; part of diencephalic nucleus; part of neuropil)

cytoskeleton (cellular component, GO:0005856)
- Z169_06533 (Actin, cytoplasmic type 5): located in, ISS
- Z169_07136 (Actin, cytoplasmic 1): located in, ISS

dendrite (cellular component, GO:0030425)
- Z169_13582: located in, ISS (part of midbrain; part of diencephalic nucleus; part of neuropil)
- Z169_06642: located in, ISS (part of midbrain; part of diencephalic nucleus; part of neuropil)

dense body (cellular component, GO:0097433)
- Z169_03981: located in, ISS
- Z169_06533: located in, ISS
- Z169_07136: located in, ISS

extracellular region (cellular component, GO:0005576)
- Z169_03208 (Ribosome receptor lysine/proline rich domain-containing protein): located in, ISS
- Z169_15098 (Thyroglobulin type-1 domain-containing protein): located in, ISS
- Z169_01943 (Prolactin): located in, ISS
- Z169_07083 (Growth/differentiation factor 8): located in, ISS

filopodium (cellular component, GO:0030175)
- Z169_12810: located in, ISS (part of mesenchymal stem cell)
- Z169_01146: located in, ISS (part of mesenchymal stem cell)

focal adhesion (cellular component, GO:0005925)
- Z169_03981: located in, ISS
- Z169_06533: located in, ISS
- Z169_07136: located in, ISS
- Z169_14579 (Paxillin): located in, ISS

inner dense plaque of desmosome (cellular component, GO:0090637)
- Z169_03981: located in, ISS
- Z169_12730: located in, ISS

lamellipodium (cellular component, GO:0030027)
- Z169_03981: located in, ISS
- Z169_12810: located in, ISS (part of mesenchymal stem cell)
- Z169_01146: located in, ISS (part of mesenchymal stem cell)

lateral plasma membrane (cellular component, GO:0016328)
- Z169_03981: located in, ISS

membrane (cellular component, GO:0016020)
- Z169_04565 (Guanine nucleotide-binding protein G(T) subunit alpha-1): located in, ISS (part of pinealocyte; part of pineal body)

nucleus (cellular component, GO:0005634)
- Z169_15731: located in, ISS
- Z169_10033 (Nuclear respiratory factor 1 NLS/DNA-binding dimerisation domain-containing protein): located in, ISS
- Z169_13886 (c-SKI SMAD4-binding domain-containing protein): located in, ISS
- Z169_09144: located in, ISS
- Z169_07530 (Prospero domain-containing protein): located in, ISS
- Z169_09258 (Actin-related protein 6): located in, ISS
- Z169_00057: located in, ISS

outer dense plaque of desmosome (cellular component, GO:0090636)
- Z169_03981: located in, ISS
- Z169_12730: located in, ISS

perikaryon (cellular component, GO:0043204)
- Z169_13582: located in, ISS (part of midbrain; part of diencephalic nucleus; part of neuropil)
- Z169_06642: located in, ISS (part of midbrain; part of diencephalic nucleus; part of neuropil)

perinuclear region of cytoplasm (cellular component, GO:0048471)
- Z169_03208: located in, ISS
- Z169_10117: located in, ISS (part of proventriculus; part of mesentery of jejunum; part of ileal epithelium; part of caecum epithelium; part of nerve fiber)
- Z169_14879: located in, ISS
- Z169_03193: located in, ISS (part of inner nuclear layer of retina)

plasma membrane (cellular component, GO:0005886)
- Z169_12730: located in, ISS
- Z169_06533: located in, ISS
- Z169_07136: located in, ISS
- Z169_14127 (G-protein coupled receptors family 1 profile domain-containing protein): located in, ISS
- Z169_15268 (Protein kinase C alpha type): located in, ISS
- Z169_14579: located in, ISS

sarcolemma (cellular component, GO:0042383)
- Z169_03981: located in, ISS

secretory granule (cellular component, GO:0030141)
- Z169_03208: located in, ISS

smooth muscle dense body (cellular component, GO:0030486)
- Z169_03981: located in, ISS

stress fiber (cellular component, GO:0001725)
- Z169_03981: located in, ISS
- Z169_14579: located in, ISS

terminal web (cellular component, GO:1990357)
- Z169_03981: located in, ISS
- Z169_12730: located in, ISS

transcription regulator complex (cellular component, GO:0005667)
- Z169_15960 (Aryl hydrocarbon receptor repressor): part of, ISS
- Z169_13886: part of, ISS

zonula adherens (cellular component, GO:0005915)
- Z169_03981: located in, ISS
- Z169_12730: located in, ISS

DNA geometric change (biological process, GO:0032392)
- Z169_09835 (HMG box domain-containing protein): involved in, ISS
- Z169_12320 (High mobility group protein B3): involved in, ISS

absorption of visible light (biological process, GO:0016038)
- Z169_00369 (Rhodopsin): involved in, ISS

calcium-mediated signaling (biological process, GO:0019722)
- Z169_14127: involved in, ISS

chondrocyte development (biological process, GO:0002063)
- Z169_14883 (receptor protein serine/threonine kinase): involved in, ISS

courtship behavior (biological process, GO:0007619)
- Z169_10590: involved in, ISS

endochondral bone morphogenesis (biological process, GO:0060350)
- Z169_14883: involved in, ISS
- Z169_07006 (Bone morphogenetic protein receptor type-2): involved in, ISS

epithelial to mesenchymal transition involved in endocardial cushion formation (biological process, GO:0003198)
- Z169_03208: involved in, ISS

grooming behavior (biological process, GO:0007625)
- Z169_10590: involved in, ISS

light absorption (biological process, GO:0016037)
- Z169_00369: involved in, ISS

mRNA stabilization (biological process, GO:0048255)
- Z169_09553 (Glucagon / GIP / secretin / VIP family domain-containing protein): involved in, ISS

mesenchyme migration (biological process, GO:0090131)
- Z169_12810: involved in, ISS
- Z169_01146: involved in, ISS

muscle cell proliferation (biological process, GO:0033002)
- Z169_07083: involved in, ISS

negative regulation of DNA-templated transcription (biological process, GO:0045892)
- Z169_15960: involved in, ISS
- Z169_13886: involved in, ISS

negative regulation of appetite (biological process, GO:0032099)
- Z169_02801 (Glucagon / GIP / secretin / VIP family domain-containing protein): involved in, ISS

negative regulation of chondrocyte proliferation (biological process, GO:1902731)
- Z169_14883: involved in, ISS

negative regulation of gene expression (biological process, GO:0010629)
- Z169_02251 (Hepatocyte growth factor): involved in, ISS (occurs in skeletal muscle satellite cell); involved in, ISS

negative regulation of myoblast proliferation (biological process, GO:2000818)
- Z169_07083: involved in, ISS

negative regulation of satellite cell differentiation (biological process, GO:1902725)
- Z169_02251: involved in, ISS
- Z169_07083: involved in, ISS

negative regulation of skeletal muscle satellite cell proliferation (biological process, GO:1902723)
- Z169_07083: involved in, ISS

positive regulation of DNA-templated transcription (biological process, GO:0045893)
- Z169_15731: involved in, ISS

positive regulation of cartilage development (biological process, GO:0061036)
- Z169_14883: involved in, ISS
- Z169_07006: involved in, ISS

positive regulation of gene expression (biological process, GO:0010628)
- Z169_02251: involved in, ISS (occurs in skeletal muscle satellite cell); involved in, ISS
- Z169_12810: involved in, ISS (has input UniProtKB:E1C3A6)
- Z169_01146: involved in, ISS (has input UniProtKB:E1C3A6)

positive regulation of protein phosphorylation (biological process, GO:0001934)
- Z169_02251: involved in, ISS (occurs in skeletal muscle satellite cell)

positive regulation of skeletal muscle satellite cell proliferation (biological process, GO:1902724)
- Z169_02251: involved in, ISS

prolactin secretion (biological process, GO:0070459)
- Z169_09553: involved in, ISS

protein sumoylation (biological process, GO:0016925)
- Z169_07008 (Small ubiquitin-related modifier): involved in, ISS

proteoglycan biosynthetic process (biological process, GO:0030166)
- Z169_14883: involved in, ISS
- Z169_07006: involved in, ISS

regulation of dendrite extension (biological process, GO:1903859)
- Z169_10028 (Tyrosine-protein kinase receptor): involved in, ISS

response to antibiotic (biological process, GO:0046677)
- Z169_09144: involved in, ISS

response to cold (biological process, GO:0009409)
- Z169_11937 (Heat shock 70 kDa protein): involved in, ISS
- Z169_09144: involved in, ISS
- Z169_07044 (60 kDa heat shock protein, mitochondrial): involved in, ISS

response to dexamethasone (biological process, GO:0071548)
- Z169_00990 (Solute carrier family 2, facilitated glucose transporter member 1): involved in, ISS (occurs in myoblast)

response to growth hormone (biological process, GO:0060416)
- Z169_06416 (Choline O-acetyltransferase): involved in, ISS (occurs in cholinergic neuron; occurs in spinal cord)
- Z169_10590: involved in, ISS (occurs in brain)

response to heat (biological process, GO:0009408)
- Z169_11937: involved in, ISS
- Z169_09144: involved in, ISS
- Z169_00057: involved in, ISS

response to insulin (biological process, GO:0032868)
- Z169_00990: involved in, ISS (occurs in myoblast)

response to light stimulus (biological process, GO:0009416)
- Z169_04565: involved in, ISS (part of pinealocyte; part of pineal body)

response to xenobiotic stimulus (biological process, GO:0009410)
- Z169_15731: involved in, ISS

sarcomere organization (biological process, GO:0045214)
- Z169_03981: involved in, ISS (occurs in skeletal muscle myoblast)

skeletal muscle fiber development (biological process, GO:0048741)
- Z169_03981: involved in, ISS (occurs in skeletal muscle myoblast)

skeletal muscle satellite cell migration (biological process, GO:1902766)
- Z169_05349 (Rho-related GTP-binding protein RhoC): involved in, ISS
- Z169_04556 (Transforming protein RhoA): involved in, ISS

social behavior (biological process, GO:0035176)
- Z169_10590: involved in, ISS

vocalization behavior (biological process, GO:0071625)
- Z169_10590: involved in, ISS

wound healing, spreading of cells (biological process, GO:0044319)
- Z169_05349: involved in, ISS
- Z169_04556: involved in, ISS

DNA binding, bending (molecular function, GO:0008301)
- Z169_09835: enables, ISS
- Z169_12320: enables, ISS

DNA-binding transcription factor binding (molecular function, GO:0140297)
- Z169_13886: enables, ISS
- Z169_14879: enables, ISS

G protein-coupled receptor activity (molecular function, GO:0004930)
- Z169_14127: enables, ISS

RNA polymerase II cis-regulatory region sequence-specific DNA binding (molecular function, GO:0000978)
- Z169_10033: enables, ISS

alpha-actinin binding (molecular function, GO:0051393)
- Z169_03981: enables, ISS

aralkylamine N-acetyltransferase activity (molecular function, GO:0004059)
- Z169_08249 (Serotonin N-acetyltransferase): enables, ISS (occurs in pineal body)

bubble DNA binding (molecular function, GO:0000405)
- Z169_09835: enables, ISS

calcium ion binding (molecular function, GO:0005509)
- Z169_04584 (Troponin C, slow skeletal and cardiac muscles): enables, ISS

carbon monoxide binding (molecular function, GO:0070025)
- Z169_12106: enables, ISS

choline O-acetyltransferase activity (molecular function, GO:0004102)
- Z169_06416: enables, ISS

core promoter sequence-specific DNA binding (molecular function, GO:0001046)
- Z169_15960: enables, ISS

enzyme binding (molecular function, GO:0019899)
- Z169_14879: enables, ISS

eukaryotic initiation factor 4G binding (molecular function, GO:0031370)
- Z169_14879: enables, ISS

four-way junction DNA binding (molecular function, GO:0000400)
- Z169_09835: enables, ISS
- Z169_12320: enables, ISS

nuclear receptor activity (molecular function, GO:0004879)
- Z169_15731: enables, ISS

oxygen binding (molecular function, GO:0019825)
- Z169_12106: enables, ISS

peptide hormone binding (molecular function, GO:0017046)
- Z169_14127: enables, ISS

phosphatidylinositol-4,5-bisphosphate phospholipase C activity (molecular function, GO:0004435)
- Z169_10191 (Phosphoinositide phospholipase C): enables, ISS

protein domain specific binding (molecular function, GO:0019904)
- Z169_13886: enables, ISS

protein heterodimerization activity (molecular function, GO:0046982)
- Z169_15960: enables, ISS

protein homodimerization activity (molecular function, GO:0042803)
- Z169_03981: enables, ISS
- Z169_10033: enables, ISS
- Z169_13886: enables, ISS

sequence-specific DNA binding (molecular function, GO:0043565)
- Z169_13886: enables, ISS

supercoiled DNA binding (molecular function, GO:0097100)
- Z169_09835: enables, ISS

transcription corepressor activity (molecular function, GO:0003714)
- Z169_13568 (Histone deacetylase 3): enables, ISS

transmembrane signaling receptor activity (molecular function, GO:0004888)
- Z169_14127: enables, ISS

tyrosine 3-monooxygenase activity (molecular function, GO:0004511)
- Z169_10590: enables, ISS

vinculin binding (molecular function, GO:0017166)
- Z169_03981: enables, ISS
- Z169_14579: enables, ISS

voltage-gated monoatomic ion channel activity (molecular function, GO:0005244)
- Z169_10028: enables, ISS

Organism: Egretta garzetta
